Relations of Homo sapiens KATNAL2 in curated interaction databases, through Pathway Commons

KATNAL2 interacts with ACACA (BioGRID) [PMID 35831314]; ACTN2 (IntAct/BioGRID) [PMID 25910212]; AKAP8L (BioGRID) [PMID 35831314]; ANAPC1 (IntAct) [PMID 26929214]; ANAPC5 (IntAct) [PMID 26929214]; ASPM (IntAct) [PMID 26929214]; BCAR1 (IntAct) [PMID 28007913]; BRCA2 (IntAct) [PMID 26929214]; CCAR2 (IntAct) [PMID 26929214]; CDK1 (IntAct) [PMID 26929214]; CDK16 (IntAct) [PMID 26929214]; CDK2 (IntAct) [PMID 26929214]; CDK5RAP2 (IntAct) [PMID 26929214]; CEP295 (IntAct) [PMID 26929214]; CEP97 (IntAct) [PMID 26929214]; CFTR (IntAct) [PMID 36012204]; CHORDC1 (IntAct) [PMID 26929214]; DCTN1 (IntAct) [PMID 26929214]; DDX1 (BioGRID) [PMID 22939629]; DIAPH3 (IntAct) [PMID 26929214]; DYNC1H1 (IntAct) [PMID 26929214]; EGLN3 (BioGRID) [PMID 26972000]; ESR1 (IntAct/BioGRID) [PMID 25604459, 31527615]; ESR2 (IntAct) [PMID 21182203]; HAUS6 (IntAct) [PMID 26929214].
KATNAL2 interacts with HIF1AN (BioGRID) [PMID 26972000]; HTATSF1 (BioGRID) [PMID 22939629]; IQGAP1 (IntAct) [PMID 26929214]; IQGAP3 (IntAct) [PMID 26929214]; KATNA1 (IntAct) [PMID 26929214]; KIF11 (IntAct) [PMID 26929214]; KIF14 (IntAct) [PMID 26929214]; KIF26B (IntAct) [PMID 26929214]; KNL1 (IntAct) [PMID 26929214]; LMNA (IntAct) [PMID 26929214]; LMNB1 (IntAct) [PMID 26929214]; LNX1 (IntAct/BioGRID) [PMID 32296183]; LRRFIP1 (BioGRID) [PMID 35831314]; MACF1 (IntAct) [PMID 26929214]; MAD2L1 (IntAct) [PMID 26929214]; MAPT (IntAct) [PMID 35063084]; MCC (IntAct) [PMID 17353931]; MEN1 (BioGRID) [PMID 35850772]; MTCL1 (IntAct) [PMID 26929214]; MYC (BioGRID) [PMID 36424410]; NCAPD2 (IntAct) [PMID 26929214]; NUMA1 (IntAct) [PMID 26929214]; PCM1 (IntAct) [PMID 26929214]; PPP6R3 (BioGRID) [PMID 35831314]; RANBP2 (IntAct) [PMID 26929214].
KATNAL2 interacts with RBBP4 (BioGRID) [PMID 35831314]; RIPK4 (IntAct/BioGRID) [PMID 26972000]; RPLP1 (BioGRID) [PMID 35831314]; SEC16A (IntAct) [PMID 26929214]; SPAG5 (IntAct) [PMID 26929214]; STRIP1 (BioGRID) [PMID 22939629]; TRIM67 (BioGRID) [PMID 36215168]; TUBA1A (IntAct) [PMID 26929214]; TUBA1B (IntAct) [PMID 26929214]; TUBA1C (IntAct) [PMID 26929214]; TUBA3C (IntAct) [PMID 26929214]; TUBA3D (IntAct) [PMID 26929214]; TUBA3E (IntAct) [PMID 26929214]; TUBA4A (IntAct) [PMID 26929214]; TUBAL3 (IntAct) [PMID 26929214]; TUBB (IntAct) [PMID 26929214]; TUBB1 (IntAct) [PMID 26929214]; TUBB2A (IntAct) [PMID 26929214]; TUBB3 (IntAct) [PMID 26929214]; TUBB4A (IntAct) [PMID 26929214]; TUBB4B (IntAct) [PMID 26929214]; TUBB6 (IntAct) [PMID 26929214]; TUBB8 (IntAct) [PMID 26929214]; VCP (BioGRID) [PMID 29599191, 35831314]; WDR62 (IntAct) [PMID 26929214].
KATNAL2 interacts with ZBTB18 (IntAct) [PMID 35800763].
KATNAL2 is in a complex with KATNB1 (IntAct) [PMID 14681455, 28436967, 28783150, 29752405]; KATNBL1 (IntAct) [PMID 14681455, 28436967, 28783150, 29752405].